Gene list: subpallium
Species: Homo sapiens
Database: Harmonizome dataset TISSUES Text-mining Tissue Protein Expression Evidence Scores
Description: The subpallium is the ventral telencephalon of a birds brain. (BRENDA Tissue and Enzyme Source Ontology, BTO_0003401)
Set type: tissue
Association: protein-tissue associations from automated text-mining of biomedical literature
Measurement: association by text-mining

Genes (133):
- TBR1 (T-box brain transcription factor 1)
- GSX2 (GS homeobox 2)
- NKX2-1 (NK2 homeobox 1)
- LHX6 (LIM homeobox 6)
- LHX5 (LIM homeobox 5)
- PAX6 (paired box 6)
- EMX1 (empty spiracles homeobox 1)
- CALB2 (calbindin 2)
- DBX1 (developing brain homeobox 1)
- RELN (reelin)
- CALB1 (calbindin 1)
- DLX1 (distal-less homeobox 1)
- ISL1 (ISL LIM homeobox 1)
- CDH8 (cadherin 8)
- LHX9 (LIM homeobox 9)
- DLX5 (distal-less homeobox 5)
- FOXG1 (forkhead box G1)
- CUX2 (cut like homeobox 2)
- NPAS1 (neuronal PAS domain protein 1)
- SHH (sonic hedgehog signaling molecule)
- SEMA5A (semaphorin 5A)
- DPY19L1 (dpy-19 like C-mannosyltransferase 1)
- SP8 (Sp8 transcription factor)
- ZCCHC12 (zinc finger CCHC-type containing 12)
- TH (tyrosine hydroxylase)
- PVALB (parvalbumin)
- ASCL1 (achaete-scute family bHLH transcription factor 1)
- LHX1 (LIM homeobox 1)
- GAD1 (glutamate decarboxylase 1)
- NR2E1 (nuclear receptor subfamily 2 group E member 1)
- CDH7 (cadherin 7)
- CDH4 (cadherin 4)
- LHX2 (LIM homeobox 2)
- CDH19 (cadherin 19)
- NKX2-2 (NK2 homeobox 2)
- ZNF503 (zinc finger protein 503)
- LMO1 (LIM domain only 1)
- SST (somatostatin)
- TAC1 (tachykinin precursor 1)
- CLEC3B (C-type lectin domain family 3 member B)
- LSAMP (limbic system associated membrane protein)
- EMX2 (empty spiracles homeobox 2)
- DLX2 (distal-less homeobox 2)
- HMX2 (H6 family homeobox 2)
- SCGN (secretagogin, EF-hand calcium binding protein)
- NEUROG1 (neurogenin 1)
- CDH6 (cadherin 6)
- ARX (aristaless related homeobox)
- GLI3 (GLI family zinc finger 3)
- EPHA7 (EPH receptor A7)
- CUX1 (cut like homeobox 1)
- OTP (orthopedia homeobox)
- CNTN2 (contactin 2)
- PCDH17 (protocadherin 17)
- SOX6 (SRY-box transcription factor 6)
- LMO3 (LIM domain only 3)
- PCDH7 (protocadherin 7)
- PLXNC1 (plexin C1)
- PCDH9 (protocadherin 9)
- MAFB (MAF bZIP transcription factor B)
- NR2F2 (nuclear receptor subfamily 2 group F member 2)
- GSX1 (GS homeobox 1)
- PCDH1 (protocadherin 1)
- GAD2 (glutamate decarboxylase 2)
- FGF8 (fibroblast growth factor 8)
- NPY (neuropeptide Y)
- RTN1 (reticulon 1)
- SLC17A6 (solute carrier family 17 member 6)
- OLIG2 (oligodendrocyte transcription factor 2)
- EBF2 (EBF transcription factor 2)
- SHOX2 (SHOX homeobox 2)
- UBE2I (ubiquitin conjugating enzyme E2 I)
- PCDH10 (protocadherin 10)
- RORB (RAR related orphan receptor B)
- EBF1 (EBF transcription factor 1)
- MNX1 (motor neuron and pancreas homeobox 1)
- DLX4 (distal-less homeobox 4)
- FZD8 (frizzled class receptor 8)
- MEA1 (male-enhanced antigen 1)
- FZD10 (frizzled class receptor 10)
- RPGRIP1L (RPGRIP1 like)
- NPS (neuropeptide S)
- CHAT (choline O-acetyltransferase)
- EPHB3 (EPH receptor B3)
- EFNA3 (ephrin A3)
- PCNA (proliferating cell nuclear antigen)
- DLX6 (distal-less homeobox 6)
- EPHA4 (EPH receptor A4)
- SEMA3C (semaphorin 3C)
- CXCL12 (C-X-C motif chemokine ligand 12)
- NR2F1 (nuclear receptor subfamily 2 group F member 1)
- GTF2I (general transcription factor IIi)
- FEZF2 (FEZ family zinc finger 2)
- NEUROG2 (neurogenin 2)
- DCLK1 (doublecortin like kinase 1)
- SEMA7A (semaphorin 7A (JohnMiltonHagen blood group))
- ELAVL2 (ELAV like RNA binding protein 2)
- TLE1 (TLE family member 1, transcriptional corepressor)
- PLXNA1 (plexin A1)
- ARHGEF7 (Rho guanine nucleotide exchange factor 7)
- SEMA3A (semaphorin 3A)
- ACHE (acetylcholinesterase (Yt blood group))
- PENK (proenkephalin)
- GBX2 (gastrulation brain homeobox 2)
- CELSR3 (cadherin EGF LAG seven-pass G-type receptor 3)
- UCN3 (urocortin 3)
- SOX5 (SRY-box transcription factor 5)
- PCDH8 (protocadherin 8)
- ROBO2 (roundabout guidance receptor 2)
- FOXC1 (forkhead box C1)
- NKX6-2 (NK6 homeobox 2)
- PCDH11Y (protocadherin 11 Y-linked)
- NRG1 (neuregulin 1)
- NEUROD1 (neuronal differentiation 1)
- BCL11B (BCL11 transcription factor B)
- PCDH11X (protocadherin 11 X-linked)
- ROBO1 (roundabout guidance receptor 1)
- CRH (corticotropin releasing hormone)
- SEMA3F (semaphorin 3F)
- WNT7B (Wnt family member 7B)
- SDF4 (stromal cell derived factor 4)
- FGF3 (fibroblast growth factor 3)
- POLDIP3 (DNA polymerase delta interacting protein 3)
- SFRP2 (secreted frizzled related protein 2)
- HGFAC (HGF activator)
- SIX3 (SIX homeobox 3)
- FZD1 (frizzled class receptor 1)
- PPP1R1B (protein phosphatase 1 regulatory inhibitor subunit 1B)
- TAP1 (transporter 1, ATP binding cassette subfamily B member)
- EFNA5 (ephrin A5)
- SRPX2 (sushi repeat containing protein X-linked 2)
- CDH11 (cadherin 11)
- DCX (doublecortin)
